GO term: glycolipid translocation
Species: Canis lupus familiaris
Database: Gene Ontology annotations
Description: The translocation, or flipping, of glycolipid molecules from one monolayer of a membrane bilayer to the opposite monolayer.
Identifier: GO:0034203
Parent terms: is a lipid translocation; is a glycolipid transport
Aspect: biological process
Evidence codes: IBA biological aspect of ancestor; IEA electronic annotation

Genes annotated directly (1):
- RFT1 (RFT1 homolog): involved in, IBA; IEA
